Organism: Homo sapiens
Source: Harmonizome dataset CCLE Cell Line Gene CNV Profiles
Set type: cell line
Association: gene-cell line associations by copy number variation of gene across cell lines
Measurement: copy number variation by microarray

High copy number (587):
EMX2OS, GPAM, GTSF1L, TRPM8, SHTN1, SRSF6, PDZD8, MYBL2, ZDHHC6, HSPA12A, GFRA1, IFT52, SGK2, ATRNL1, MIR3663, KCNK18, SLC18A2, TOX2, EMX2, ENO4, VAX1, ACSL5, L3MBTL1, VTI1A, PRTFDC1,
ARHGAP21, THNSL1, ENKUR, TECTB, GUCY2GP, CCDC172, FAM204A, PRLHR, RAB11FIP2, PRDX3, MIR4681, TIAL1, CASC2, BAG3, RGS10, INPP5F, CHST15, LNPK, NANOS1, SNORA19, CACUL1, EMILIN3, LPIN3, PLCG1, GPR158-AS1,
MAFB, CBLB, ALCAM, CHD6, RAF1, TOP1, FGD5, CCDC174, REEP3, EGR2, ZNF365, MIR1296, ADO, JMJD1C-AS1, RTKN2, JMJD1C, CDK1, NRBF2, RHOBTB1, TMEM26, CABCOCO1, ASRGL1, ARID5B, SFXN4, RIF1,
NMI, MIR4773-2, TNFAIP6, RBM43, MIR4773-1, SGO1-AS1, SGO1, RAB5A, EFHB, PP2D1, GPR26, CPXM2, DENND10, EIF3A, ANK3, MIR4751, ATF5, TRAP1, GRIP2, SLC6A6, XPC, TMEM43, CHCHD4, LSM3, KAT2B,
MIR4791, VENTXP7, SATB1, FAM194C, GRK5, NKX1-2, OAT, SLC32A1, ACTR5, TBC1D17, AKT1S1, MIR4750, NUP62, IL4I1, TAMM41, FGD5P1, TPRXL, STAM2, CACNB4, HRH1, SLC6A1-AS1, LINC00606, SLC6A11, KCNH8, CSPG5,
KIAA1755, LBP, BPI, VSTM2L, TGM2, TTI1, RPRD1B, TIMP4, SYN2, ADIG, ARHGAP40, TDG, UQCC6, MIR3652, HSP90B1, LINC00312, TTC41P, MKRN2OS, TSEN2, MKRN2, PPARG, WNT7A, HDAC11, NUP210, FBLN2,
OXTR, CAV3, SSUH2, RPL32, SNORA7A, CAND2, TMEM40, IQSEC1, LMCD1, ATG7, CXCR4, SLC16A9, MRLN, SNORA71C, SNORA71D, SNORA71E, SNHG17, SNORA60, SNHG11, SNORA71A, SNORA71B, NR2C2AP, RFXANK, NCAN, CISD1,
TFAM, UBE2D1, LMCD1-AS1, LINC01553, CCDC6, VGLL4, ZHX3, FAM133CP, MRPL20, LOC148413, CCNL2, MXRA8, AURKAIP1, TAS1R3, CPTP, TMEM278, ANKRD65, VWA1, ATAD3C, ATAD3B, DVL1, INTS11, PUSL1, SLC6A1, ACAP3,
PRPF40A, IL17RC, MTMR14, TTLL3, ARPC4-TTLL3, RPUSD3, IL17RE, PRRT3-AS1, PRRT3, CIDEC, JAGN1, CRELD1, CPNE9, ARPC4, TADA3, CAMK1, OGG1, BRPF1, LHFPL4, FANCD2, FANCD2OS, CIDECP1, EMC3, LOC401052, BRK1,
MIR885, SEC13, LINC00852, GHRLOS, GHRL, IRAK2, RALGAPB, TATDN2, HCFC2, NFYB, GRM7, RAD18, LOC339862, SRGAP3, SETD5, THUMPD3, THUMPD3-AS1, LHPP, ATP2B2, IPMK, PHYHIPL, FAM13C, R3HDML, METTL15, ARL6IP6,
SCNN1D, VHL, EEF1AKMT2, FMNL2, CD320, OTUD1, OSER1, JPH2, OSER1-DT, C10orf67, SLPI, GLT8D2, TBC1D5, LINC00620, MIR3714, MIR4682, PLCL2, TOMM34, STK4-DT, YWHAB, PABPC1L, RIMS4, KCNK15, WDR5, CCN5,
DAZL, ADA, MIR3646, PKIG, HNF4A, TTPAL, SERINC3, MIR603, THRB-AS1, MIR4792, THRB, GDAP1L1, FITM2, UBE2J2, KCNS1, WFDC5, STK4, WFDC12, PI3, SEMG2, SEMG1, LINC01260, OXNAD1, DPH3, NEUROG3,
BICC1, OR8G2P, XIRP2, METTL6, COLQ, MIR4270, SH3BP5-AS1, HACL1, COL6A4P1, EAF1, CAPN7, NR2C2, RBSN, FGD5-AS1, MRPS25, SH3BP5, MIR563, ANKRD28, MCMBP, SEC23IP, RPRM, RFTN1, C10orf120, FAM9A, FAM9B,
BTD, PTPRT, LHX3, VCX2, GPR143, NOTCH1, HK1, TACR2, PLPP4, EVX2, HOXD13, NSMCE4A, ARMS2, PLEKHA1, MIR3941, WDR11-DT, TACC2, ANOS1, VCX3B, TBL1X, MIR10B, HOXD4, HOXD3, HAGLR, HOXD1,
MTX2, CBARP, HOXD10, HOXD11, HOXD12, HOXD8, HOXD9, HOXD-AS2, STK11, KHDC1L, DPPA5, KHDC1, HTRA1, PNLIPRP1, PNLIP, PNLIPRP2, PNLIPRP3, SPMIP5, BTBD16, ATE1, ATP9A, SALL4, NFATC2, MIR3194, GALNT13,
TSPAN15, KIF3B, WDR11, OR5V1, OR14J1, KCNQ5, ZFP64, UPF1, CERS1, GDF1, LOC400927, NOL4L, ASXL1, DNTTIP2, SUMO1P1, FGFR2, LINC01116, MIR1246, PLEKHS1, MIR4483, DCLRE1A, NHLRC2, OR2J2, CASP7, HABP2,
IFT70A, IFT70B, DDX49, HOMER3, NRAP, COPE, DKFZP434A062, GPSM1, MIR4295, SUGP2, ADRB1, TRUB1, FHIP2A, AFAP1L2, QSOX2, SLC25A33, ZNF217, TMEM108, BCL2L11, SLC25A42, ARMC6, TCF7L2, MIR2110, TDRD1, ATF3,
PDE11A, VWA2, ZC3H8, MGMT, CCDC186, ZC3H6, RGPD8, FBLN7, MERTK, TMEM87B, ANAPC1, HNRNPA3, LOC100130691, NFE2L2, MIR3128, AGPS, ABLIM1, EBF3, MIR4297, SLC20A1, FLJ42351, POLR1B, CHCHD5, TTL, C10orf143,
CTAGE7P, IL36A, IL38, IL1A, IL36RN, IL1B, IL36B, IL37, IL36G, TMEM161A, LOC100499194, GPC6, MBL2, FAM138B, BORCS8, BORCS8-MEF2B, MEF2B, CKAP2L, LINC01191, ME1, SYK, TSHZ2, MIR4782, ACTR3, SLC35F5,
FOXD4L1, PARGP1, PARG, NLGN4X, MIR4770, WASH2P, DDX11L2, EIF2S2, KRTAP9-2, RABL2A, PRKG1-AS1, DKK1, DMBT1, DNAJC10, FRZB, NCKAP1, MIR4475, RALY, VCX3A, VCX, PSD4, NBAS, NOTCH2NLA, MLLT10P1, DPYD-AS1,
PNPLA4, ZNG1B, SPATA6, LOC389906, PAX8-AS1, SLC41A2, MELK, STS, IL1RN, CLEC18C, PHETA1, SLC39A5, TCP11L2, POLR3B, CLTA, CKAP4, NUAK1, ARSL, FRG1BP, MIR4497, TRPV4, TCHP, GLTP, GIT2, ALDH1L2,
ANKRD13A, C12orf76, CCIN, RECK, SMARCC2, SH2B3, CCDC63, PAX8, PPP1CC, PRDM4, ASCL4, PWP1, GNE, TMEM263, MIR3922, MTERF2, ARSD, ARSH, FOXN4, ACACB, WASHC4, FAM222A-AS1, FAM222A, HVCN1, IFT81,
RNF38, GLIPR2, ZNF91, LOC728739, BRAP, NABP2, CUX2, VHRT, MYL2, SART3, FICD, ISCU, CMKLR1, CORO1C, KIAA1217, LOC100505978, WSCD2, LINC01546, MXRA5, ASIP, TUBB8, CRY1, ARSF, ANAPC7, USP30-AS1,
USP30, UNG, ALKBH2, DAO, SVOP, SSH1, TCTN1, MMAB, MVK, ATXN2, RNF41, PRKX

Low copy number (286):
PCYT1B, PLEKHA7, PDLIM5, AVPI1, ATM, CPNE4, ACKR4, UBA5, NPHP3, DNAJC13, PTPRN2, STX17, STX17-AS1, SNORA58, NUDT16, NUDT16L2P, LOC339874, AQP3, NOL6, MIR146B, C10orf95, C10orf95-AS1, SLC68A1, ACTR1A, MIR3152,
MIR1468, POU3F4, KLHL4, HDX, LINC01278, MIR5704, MARVELD1, SLC25A4, ACP3, NR4A3, ANXA2, FRAT1, FRAT2, ANKRD2, C10orf62, UBTD1, ARHGAP19, PRMT9, LOC349160, MRPL3, SUFU, CHRM2, ZFYVE27, SFRP5, MORN4,
PI4K2A, HOGA1, TMEM184C, CUEDC2, PSD, NFKB2, FBXL15, GBF1, ARL3, SFXN2, CYLC1, AGAP1, UQCRBP1, FAAH2, ARHGEF9, SPIN2A, CEP72, TEX13A, AMER1, SPIN3, JAK2, CISD2, CENPE, FBXL7, LINC01216,
DAPP1, LOC256880, LAMTOR3, H2AZ1, DDIT4L, DNAJB14, ADH7, MTTP, ADH1B, TRMT10A, C4orf17, SLIT1-AS1, PGAM1, EXOSC1, MMS19, ZDHHC16, FOXA1, MIR4799, EDNRA, ARHGAP19-SLIT1, ANKS1B, TRIM8, TACR3, CHL1, MTMR8,
ASB12, MIR651, CNTLN, BDH2, PPP3CA-DT, SLC9B2, NPNT, SAXO1, SMC5, MIR3684, ADH1A, EIF4E, ADH5, PCNAP1, ADH4, METAP1, SH3GL2, MANBA, ACAD11, NPHP3-ACAD11, SPIN2B, INTS12, MPP7, SLC39A8, SLC9B1,
CXXC4, ADH6, EMCN, NAALADL2-AS3, NFKB1, WBP1L, ADAMTSL1, MIPOL1, ACTBL2, SLC35D4, DIMT1, NRP1, PDHA2, LOC100507053, RRP12, ESM1, GZMA, HSPB3, GZMK, MTREX, DHX29, MCIDAS, MIR449A, MIR449B, MIR449C,
GPX8, CCNO, SNX18, RNF138P1, GAPT, PLK2, MIR5687, PLPP1, MIR581, STPG2, IL31RA, DDX4, ANKRD55, IL6ST, HTR1A, GPBP1, GSTCD, UBE2D3, MIR4510, LRRC70, KIF2A, OSBPL6, SMARCAD1, BMPR1B, ADH1C,
CDC20B, PPP3CA, SMIM15, ATOH1, NEK11, MIER3, LOC100506585, SETD9, RNF180, SLC24A2, ARHGEF38-IT1, AGBL4, STAG1, ESYT2, RAP1GDS1, MAP3K1, ANAPC10, BANK1, C8orf34, TET2, ZSWIM6, BHLHE40, SLC38A9, MAMDC2, EGOT,
CCSER1, LRRN1, MIR4767, PART1, IPO11, MID1, CNTN4-AS2, ARL15, TRNT1, DEPDC1B, MIR4790, EDEM1, BHLHE40-AS1, ERCC8, AQP7P3, LOC642929, LINC03122, ELOVL7, CRBN, ARL8B, FAM95C, MYO16, ARHGAP10, FRMPD4, NCAPG2,
CAMK2D, NDUFAF2, IL5RA, SLIT1, IGFBPL1, ALDH1B1, TTTY14, FAM201A, HPGDS, LRBA, NBDY, ARHGEF38, NEGR1-IT1, PDE4D, ANKRD18A, TSPAN5, SPAG16, SUMF1, SETMAR, DACH2, LINC01060, ARB2A, MIR548G, LRRN3, ZNF717,
PPA2, DDX3Y, POTEH, NCKAP5, LINC00571, LRRC19, ADAM12, MITF, SUCLG2, ANKRD20A11P, RAB3C, HSPA13, SHB, LOC388813, SAMSN1-AS1, TENM3, PLAA, H2BW1, IFT74, RBM11, NRIP1, DPH6-DT, CAAP1, TAFA1, SAMSN1,
ABCC13, SS18, PSMA8, CNTNAP3, PUDP, KIAA0825, AQP4, PCAT18, LIPI, ALG14, TAF4B

Gene list: RERFGC1B
cell line derived from stomach (Cancer Cell Line Encyclopedia)
